# glycophagy

Organism: Saccharomyces cerevisiae S288C
Source: Gene Ontology annotations
Aspect: biological process
Evidence codes: IBA biological aspect of ancestor; IMP mutant phenotype

The selective degradation of glycogen by macroautophagy.

Genes annotated directly (2):
- ATG45 (Atg45p): involved in, IMP (part of cellular response to nitrogen starvation) PMID:38832010; IMP (part of ascospore formation) PMID:38832010
- SNX4 (Snx4p): acts upstream of or within, IMP (part of cellular response to nitrogen starvation) PMID:38832010

Genes annotated directly: involved in, IBA (6):
- ATG3 (Atg3p)
- ATG18 (phosphoinositide binding protein ATG18)
- ATG12 (Atg12p)
- ATG21 (Atg21p)
- HSV2 (phosphatidylinositol-3,5-bisphosphate binding protein HSV2)
- ATG2 (Atg2p)

Identifier: GO:0061723
Parent terms: is a glycogen catabolic process; is a macroautophagy
